Phenotype: Reduced circulating interleukin 23 concentration
Species: Homo sapiens
Database: Human Phenotype Ontology gene annotations
Description: An abnormally decreased concentration of interleukin 23 in the blood circulation.
Identifier: HP:0034171
Parent terms: is a Abnormal circulating interleukin 23 concentration

Genes with this phenotype in their diseases (1):
- CARD10 (caspase recruitment domain family member 10): immunodeficiency 89 and autoimmunity (OMIM:619632, 1/2)
